Organism: Homo sapiens
Source: Enrichr library Rare Diseases AutoRIF ARCHS4 Predictions
Set type: genes associated with a disease
Resource: https://amp.pharm.mssm.edu/geneshot/

Genes (200):
NCDN DNAJC6 KIF5A GRIN1 LPAR1 LRP1 PLP1 CALM3 WDFY3 MAP3K10 ASPNAT BCL2L2 MAP1A CHN1 SPTBN1 GNAO1 MTSS2 LMTK3 SNPH CAMK2A ARHGEF17 SEPTIN4 CAMTA2 SNCB NPTX1
WNK1 BRSK1 TMEM151A ZBTB4 PACSIN1 RAPGEF4 ATXN7L3 TNK2 SRRM2 TEF APLP1 KCNJ10 CARNS1 CLIP2 ACAP3 SLC6A17 CERCAM CADM3 PDZD4 KCNC1 YWHAG PLEKHB1 DYNC1H1 MINK1 ABR
CDC42BPB ADGRB2 PAQR6 ADORA1 MYRF PSD GDI1 KCNJ9 DAAM2 FMNL2 NCS1 HECTD4 LMTK1 CLIP3 HAPLN2 SYN2 ZCCHC24 PPP2R2C SNAP25 SKI RPH3A DST MAP6D1 FBXL16 FAIM2
GABRD SYN1 ARHGEF11 SLC22A17 SEPTIN5 TMEM151B SYP MEGF8 HPCAL4 ADAM11 MAG APP NFASC DKK3 KIAA0513 FGF1 CNTNAP1 DNAJB2 NDRG2 KLC2 PRRC2B MAP4 MAPK8IP3 TMEM235 SV2B
SPTBN4 PEX5L CNP ADGRL1 TUBB4A NACC2 CPLX1 KCNJ4 BSN TNPO2 SH3PXD2A MTURN MPRIP IDS CEND1 KCNA2 ARHGEF25 SPTAN1 THRA CIC PPFIA4 HTT ARHGAP35 CAMKK2 PKD1
PCDHGC5 MAPK8IP1 ARHGAP21 KIF1A RAPGEF5 HPCA DDX17 ITPK1 SBF1 MTCL2 SCAMP5 CDK18 PLXNB3 ATP2B2 SORT1 NISCH TRIO ATP1A3 GPRC5B GABBR1 SIN3B TPPP HCN2 CHD5 PI4KA
FAM163B DNM1 AK5 RP5-1187M17.10 ABCA2 CTIF NUMA1 VSNL1 PPP3R1 PRNP STX1B CABP1 TAOK2 PNMA8B EPB41L1 SLC12A5 ZC3H7B KCNH3 ZBTB47 PACS2 OPALIN DLG4 SLC25A23 FAM168A NRXN2
ADD1 HIPK2 ANKRD24 PLEKHH1 SECISBP2L LGI3 TOM1L2 GAS7 CLSTN3 AGAP2 PHYHIP PTGDS PIP5K1C DAB2IP SLC17A7 SPTBN2 B3GAT1 PRKAR1B MOBP ATN1 SLC1A2 LYNX1 ERMN MAPK8IP2 CPLX2

Set: Chromosome 10 monosomy 10q
